Cell type: Inh L3-5 SST GGTLC3, allen brain
Species: Homo sapiens
Database: Human Reference Atlas ASCT+B tables
Located in: Primary motor cortex
Organ: allen brain
References: Bakken, Trygve E et al. 2021. “Comparative Cellular Analysis of Motor Cortex in Human, Marmoset and Mouse.” Nature 598 (7879): 111–19. https://doi.org/10.1038/s41586-021-03465-8.; https://doi.org/10.1038/s41586-021-03465-8

Gene markers (2):
RELN, EYS
